Organism: Homo sapiens
Source: ChEA3 tissue library, circulatory
Content: genes co-expressed with the factor in samples of this tissue

Co-expressed genes (300):
ZNF775, DNAJC4, FAAP100, BORCS6, UBTD1, MVB12A, FAM171A2, TEPSIN, NPDC1, ZNF768, ZNF581, CHMP6, SHARPIN, PGLS, SAMD10, VPS9D1, MCRIP1, ZNF358, ZDHHC8, ZBTB45, RNF208, CTXN1, EFNA4, MPND, POLL,
AK1, ZDHHC1, CCDC106, PTOV1, HSF1, TCEA2, SAXO4, OPRL1, BBC3, CTA-963H5.5, NME3, TBC1D22A, EFNA3, CERS1, ZNF513, SGSH, ZNF653, VPS37D, WDR24, SSBP4, CEL, RHPN1, PPP1R35, MINK1, CPSF1,
FBXW9, B3GNT8, CPTP, PPP1R37, KAT2A, FAM167B, CCDC188, DUSP8P5, SPHK2, TSC22D4, GRN, WBP1, CLDN15, RGS19, PPOX, RFNG, ESS2, ARRDC1, ZNF219, PCSK4, SIGIRR, SGSM3, CDH24, MYL6B, HDAC10,
SLC33A2, JMJD7, FAM89B, LRRC75B, SH2B1, CCDC85B, MAPK12, TMEM240, SLC9A5, TBKBP1, SPATA20, ZNF205, MEN1, TMEM259, ZNF428, CLEC4GP1, PWWP2B, GNB3, ZFTRAF1, SPATC1L, XRCC1, BTBD2, CDC42EP5, ZFYVE19, TMEM94,
ARL2, CBARP, XKR8, ZNF446, CACNB3, GPR162, TRPV4, PGAP6, CUEDC2, ROM1, MMP25, MYPOP, TPRN, PRRG2, TRMT2A, GAS2L1, NYAP1, DGKZ, ZGLP1, C17orf67, CCDC61, SLC26A11, ABHD17A, GORASP1, ZNF76,
MED25, EPOR, DAPK3, SCNN1D, NECTIN2, BAHD1, ZNF579, RNPEPL1, NAT14, OXLD1, VILL, KLHDC9, ZNF771, SLC12A9, HDAC7, ACBD4, PRKAR1B, ANAPC2, PIGQ, SLC4A11, HS1BP3, GGA3, CACFD1, KXD1, PLXNB3,
FAM53A, TMUB2, GPS1, SELENOO, ZNF575, ZNF580, TACSTD2, AC018755.16, MXD4, TMEM150A, LMNTD2, ATP6AP1, FAM3D, LRFN3, SPACDR, CTB-50L17.10, DLG4, TCF15, SLC45A1, FBXL9P, CRIP2, TAFAZZIN, AC002398.9, ZNHIT2, MOSPD3,
HSD17B8, SGSM2, STARD3, MAP3K10, HSD17B1, DYRK1B, RAB11FIP3, GDPD3, SHC2, TOP3B, MAP2K2, AC129492.1, FBXL19, PLEKHG5, PIGZ, FOXO6, ANO8, EVA1B, HSD17B1P1, SPPL2B, BCAT2, PAOX, ZNF282, ABHD8, MOB2,
CMTM1, MST1, JUP, HYAL3, SLC45A3, ABCG4, CHADL, GIPC1, KANK3, MBOAT7, CLCN7, ENGASE, COASY, OGFOD2, GPX1, USP21, NPEPL1, TOR4A, ARMC7, TRABD, CLPP, PHOSPHO1, ZNF444, TMEM102, HPCAL1,
RGS11, HOXB8, TNFSF12, HID1, MED15, TAB1, GPAA1P1, SPINDOC, SH3GL1, PCGF2, HSD17B14, GAMT, MIR1199, CYSRT1, TSNAXIP1, MED16, PRR14, URAHP, CASTOR1, NHLRC4, SIN3B, BOK, HCFC1R1, LRRC20, NISCH,
OSBPL7, NANOS3, SEMA4G, RP11-565P22.6, DXO, PIAS4, SCRN2, SDCBP2, CASKIN2, ANKRD13B, TMEM25, FDXR, ST6GALNAC4, ATG4B, TTC36, INPP5K, DPP7, NDOR1, UCN, EVI5L, MTA1, PLD3, RP11-178C3.8, RAB5C, AKAP8L,
ZMIZ2, TMEM79, TRIM46, CC2D1A, BAX, METTL25B, ACSF2, SLC16A13, FBXO10, RP11-599B13.6, CCDC183, RP11-274B21.3, HES7, ZNF837, MARK4, TMEM115, GPR108, DNAJC30, FNDC11, ZNF692, FRS3, SIPA1, NHSL3, ZNF687, PLD2

Transcription factor: ZNF524 (zinc finger protein 524)
